Relations of Homo sapiens PDLIM4 in MSigDB transcription factor motif sets, through Pathway Commons

PDLIM4 has its expression controlled by FOXO4; GATA1; GATA2; MEIS1; REPIN1; SP1; SRF; TAL1; TCF3; TCF4; TFAP4; ZEB1.